Organism: Homo sapiens
Source: Human Reference Atlas ASCT+B tables
Organ: spinal cord
References: https://doi.org/10.1016/j.neuron.2023.01.007

Gene markers (2):
PRPH, SNAP25

Protein markers (1):
- PRPH (peripherin)

Cell type: motor neuron, spinal cord
Located in: lumbar spinal cord ventral horn
